Organism: Drosophila melanogaster
Source: TransmiR v3, ChIP-seq

Level 1: binding at a predicted promoter (55):
- dme-mir-987
- dme-mir-283
- dme-mir-14
- dme-mir-4962
- dme-mir-4947
- dme-mir-4969
- dme-mir-4914
- dme-mir-4941
- dme-mir-305
- dme-mir-2489
- dme-mir-iab-4
- dme-mir-4953
- dme-mir-965
- dme-mir-2493
- dme-mir-2500
- dme-mir-2b-1
- dme-mir-2491
- dme-mir-92a
- dme-mir-11
- dme-mir-999
- dme-mir-284
- dme-mir-275
- dme-mir-2282
- dme-mir-4954
- dme-mir-317
- dme-mir-282
- dme-mir-4944
- dme-mir-1005
- dme-mir-967
- dme-mir-125
- dme-mir-304
- dme-bantam
- dme-let-7
- dme-mir-9388
- dme-mir-124
- dme-mir-92b
- dme-mir-33
- dme-mir-4955
- dme-mir-8
- dme-mir-4968
- dme-mir-4978
- dme-mir-34
- dme-mir-998
- dme-mir-190
- dme-mir-100
- dme-mir-31b
- dme-mir-277
- dme-mir-4964
- dme-mir-4943
- dme-mir-9370
- dme-mir-276a
- dme-mir-278
- dme-mir-308
- dme-mir-4957
- dme-mir-12

Transcription factor: Adf1 (Adh transcription factor 1)
